thiamine diphosphate biosynthetic process
Escherichia coli K-12, Gene Ontology annotations

The chemical reactions and pathways resulting in the formation of thiamine diphosphate, a derivative of thiamine (vitamin B1) which acts as a coenzyme in a range of processes including the Krebs cycle.

Identifier: GO:0009229
Synonyms: thiamin diphosphate biosynthetic process; thiamin pyrophosphate biosynthesis; thiamin pyrophosphate biosynthetic process; thiamine diphosphate anabolism; thiamine diphosphate biosynthesis; thiamine diphosphate formation
Parent terms: is a thiamine diphosphate metabolic process; is a thiamine-containing compound biosynthetic process; is a organophosphate biosynthetic process
Aspect: biological process
Evidence codes: IBA biological aspect of ancestor; IDA direct assay; IEA electronic annotation; IMP mutant phenotype

Genes annotated directly (4):
- thiL (thiamine monophosphate kinase): acts upstream of or within, IDA PMID:4567662 | involved in, IDA PMID:4567662; IBA; IEA
- thiD (bifunctional hydroxymethylpyrimidine kinase/phosphomethylpyrimidine kinase): involved in, IMP PMID:10075431; IEA
- thiH (2-iminoacetate synthase): involved in, IDA PMID:12650933; IBA; IEA
- thiG (1-deoxy-D-xylulose 5-phosphate:thiol sulfurtransferase): involved in, IDA PMID:12650933; IBA; IEA

Genes annotated directly: involved in, IEA (7):
- thiC (phosphomethylpyrimidine synthase)
- thiS (sulfur carrier protein ThiS)
- thiE (thiamine phosphate synthase)
- thiI (tRNA uridine 4-sulfurtransferase)
- thiK (thiamine kinase)
- thiM (hydroxyethylthiazole kinase)
- thiF (sulfur carrier protein ThiS adenylyltransferase)

Complexes and other annotated entities (1):
- thiG-thiH thiazole phosphate synthase complex: involved in, IDA PMID:12650933
